MP:0001178 pulmonary hypoplasia
Mus musculus, Enrichr library MGI Mammalian Phenotype 2017

Set type: genes associated with a phenotype

Genes (45):
Mapk6, Acan, Fgfr2, Cby1, Celsr1, Vangl2, Rspo2, Lox, Wt1, Fgf9, Pkd1, Adam17, Wnt7b, Nfib, Shh, Col2a1, Mycn, Mks1, Hbegf, Fen1, Fuz, Zfpm2, Tgfb3, Fubp1, Pbx1,
Nubp1, Nkx2-1, Ccn2, Wnt5a, Pcnt, Dhcr7, Rdh10, Mmp14, Pcsk5, Fendrr, Kif7, Pdgfra, Wnt2, Prdm16, Prrx1, Sox11, Ift88, Myog, Tcf21, Wdr35
